Organism: Schizosaccharomyces pombe
Source: PomBase single-locus phenotype annotations

Genes whose perturbation gives this phenotype (1):
- cut2 (securin cut2): cut2-dm2 (amino_acid_mutation, Overexpression, Western blot assay) PMID:9312055

Further genes annotated to more specific terms (4):
- rfc1 (DNA replication factor C complex subunit Rfc1)
- cdt2 (WD repeat protein Cdt2)
- ddb1 (protein Ddb1)
- pcn1 (DNA polymerase delta processivity factor)

Phenotype: abolished protein polyubiquitination during vegetative growth
A cellular process phenotype observed in the vegetative growth phase of the life cycle in which the polyubiquitination of one or more specific proteins, or of specific protein sites, does not occur.
Identifier: FYPO:0005928
Synonyms: abolished protein polyubiquitylation during vegetative growth; protein polyubiquitination abolished during vegetative growth
Parent terms: is a abolished protein modification during vegetative growth; is a abnormal protein ubiquitination during vegetative growth
Child terms with annotated genes: abolished protein polyubiquitination during cellular response to UV (4)
